GOBP_POSITIVE_REGULATION_OF_CELL_CYCLE
Homo sapiens, MSigDB 2026.2.Hs, GO biological process

positive regulation of cell cycle

Exact source: GO:0045787

Members (309):
LRP6, MTBP, IL1A, INO80, CDC14C, TTL, MIR495, EDN3, CCNE2, HCFC1, PDGFB, NDC80, CCNY, DDR2, DLGAP5, CDK1, UBXN2B, UBE2E2, MEIS2, WNK1, ATAD5, CCNE1, INCENP, MIR214, CDC16,
CDC23, DYNC1I2, HNRNPU, EIF4G1, ECT2, RAD51C, RGCC, RRM2B, CCND1, C6orf89, FOXA1, DTL, CDCA8, NANOGP8, DYNLT3, GEN1, MIR519D, PPP1R35, USP22, RACGAP1, EGF, XRCC3, CITED2, SKA1, DYNLRB1,
DYNC1H1, WIZ, SLF1, BIRC5, CALR, NUSAP1, NUP62, CDC7, RAD21, MIR222, DRD2, LEF1, PKN2, CCND3, KCNA5, OR2A4, GDPD5, TP63, MRGPRX2, OR1A2, CDC73, PLK4, CPSF3, RHNO1, CDC25B,
FGFR2, MAD2L1BP, EGFR, PDGFRB, TGM1, SPAG5, TAS1R2, EIF4EBP1, PRMT6, ANKRD17, MIR29A, TERT, DYNLL1, FEN1, KIF23, MIR520H, RCC1, KIF20B, RAD51AP1, NCAPH, TRIM32, UBE2C, PRKCE, PLSCR1, FNTB,
ZNF16, RBM46, CEP295, CIT, SASS6, SPAST, CDC42, MIR208A, BRD4, INSR, TAS2R13, PLCB1, DYNC1I1, NPM1, RPS6KB1, PAGR1, AKT1, DYNC1LI1, HES1, MAP10, PTK6, DRD3, DYNLL2, MIR372, ZPR1,
SMC5, SRPK2, USP19, CDK4, SPHK1, EPGN, DDRGK1, APP, LSM10, STXBP4, SMOC2, NUMA1, STOX1, E2F8, MAD2L1, DYNLT1, CCNB1, ANAPC5, MAPK15, SKA3, FBXO5, TFDP1, HSF1, SOX15, MIR26B,
RAD23A, FGF10, TGFB1, EDN1, CXCR5, ADAM17, IL10, IGF1, RAB11A, AURKA, DMRT1, ADAMTS1, LSM11, OPN1MW, NUPR1, NSMCE2, REDIC1, TGFB2, SCAND3, ARF6, GIPC1, BTC, EXOC7, PKP3, SMC6,
STIL, MAP3K7, MIR520A, RCC2, DBF4B, DYRK3, DDX3X, AURKC, NSFL1C, PLCG2, TPR, MEIOC, MIR21, PPP1R10, NPM2, CDC25A, SLF2, PHOX2B, AURKB, SMARCD3, RRM2, TCF3, RAD51B, RARA, NUDT16,
ANAPC7, GPSM2, VPS4B, NCAPG2, MSX1, PRAP1, PIM1, CDC6, ROCK2, IL1B, PAFAH1B1, DYNLRB2, SACK1D, TGFA, YTHDC2, CCND2, MDM2, TBX3, GLI1, KIF14, KLHL18, RXFP3, MEIOSIN, OPN1LW, OOEP,
CCDC57, ASNS, DBF4, NKX3-1, ANKRD31, MARK4, NCAPG, ANAPC11, CHEK1, SVIL, MBLAC1, ATRX, MIR515-1, PTENP1-AS, CDC25C, RHOA, DUSP3, PHIP, IGF2, CDC14A, MACROH2A1, CDC14B, CD28, PKP4, STRA8,
TBX2, CDK10, CYP1A1, BECN1, KMT2E, KAT2B, RPS15A, EREG, PROX1, CHMP3, PSMD10, MAGEA4, E2F7, MAD1L1, USP2, CCDC15, TNF, SLC6A4, RAD18, CENPV, PRKCA, TAL1, EZH2, SMC2, RB1,
EIF4E, CEP120, CDC20, TBX20, PAF1, ESPL1, MAP3K20, SMC4, NPR2, RDX, MIR590, KAT5, POC1B, RPTOR, MIR221, LGMN, LRP5, CCPG1, TRIM21, INS, AIF1, PLK1, RRM1, PRDM9, CSPP1,
SSTR5, DDX11, CPAP, GATA4, BUB1, SIRT2, C11orf98, RAB11FIP3, CUL3
